# preribosome

Organism: Homo sapiens
Source: Harmonizome dataset COMPARTMENTS Curated Protein Localization Evidence Scores
Set type: cellular component
Association: protein-cellular component associations by integrating evidence from manual literature curation
Measurement: association by literature curation

Any complex of pre-rRNAs, ribosomal proteins, and associated proteins formed during ribosome biogenesis. (Gene Ontology, GO_0030684)

Genes (21):
- WDR12 (WD repeat domain 12)
- UTP4 (UTP4 small subunit processome component)
- NOL11 (nucleolar protein 11)
- PIN4 (peptidylprolyl cis/trans isomerase, NIMA-interacting 4)
- BOP1 (BOP1 ribosomal biogenesis factor)
- PES1 (pescadillo ribosomal biogenesis factor 1)
- UTP20 (UTP20 small subunit processome component)
- NOP14 (NOP14 nucleolar protein)
- RPS7 (ribosomal protein S7)
- RPSA (ribosomal protein SA)
- UTP11 (UTP11 small subunit processome component)
- TBL3 (transducin beta like 3)
- RRP1 (ribosomal RNA processing 1)
- UTP14A (UTP14A small subunit processome component)
- FCF1 (FCF1 rRNA-processing protein)
- UTP23 (UTP23 small subunit processome component)
- WDR36 (WD repeat domain 36)
- CASP8 (caspase 8)
- RRP1B (ribosomal RNA processing 1B)
- ALG11 (ALG11 alpha-1,2-mannosyltransferase)
- FTSJ3 (FtsJ RNA 2'-O-methyltransferase 3)
